Organism: Caenorhabditis elegans
Source: WormBase phenotype annotations

Genes whose perturbation gives this phenotype (5):
- cox-6B (Cytochrome oxidase c subunit VIb): (allele) WBPaper00046494
- hsf-1 (Heat shock transcription factor hsf-1): (allele) WBPaper00049091
- gas-2: (allele) WBPaper00002358
- swsn-3 (HMG box domain-containing protein): (allele) WBPaper00046494
- gas-1 (putative NADH dehydrogenase): (allele) WBPaper00002358

Phenotype: ethanol hypersensitive
Animals respond to ethanol at a lower concentration or a shorter exposure compared to control animals.
Identifier: WBPhenotype:0001606
Parent terms: is a anesthetic hypersensitive; is a chemical hypersensitive
